Disease: centronuclear myopathy 4
Species: Mus musculus
Database: Alliance of Genome Resources disease annotations
Description: An autosomal dominant centronuclear myopathy that has material basis in heterozygous mutation in CCDC78 on 16p13.3.
Identifier: DOID:0111224
Synonyms: CCDC78-RELATED CONDITION; CNM4; CONGENITAL MYOPATHY WITH INTERNAL NUCLEI AND ATYPICAL CORES
Parent terms: is a autosomal dominant centronuclear myopathy; is a congenital structural myopathy
Evidence codes: IEA electronic annotation

Associated genes (1):
- Ccdc78 (coiled-coil domain containing 78): implicated via orthology, IEA based on CCDC78 (Hsa)
